Organism: Homo sapiens
Source: ChEA3 tissue library, innate immunity
Content: genes co-expressed with the factor in samples of this tissue

Co-expressed genes (300):
CTD-2062A1.2, RP11-532F6.2, RPSAP43, CTC-457E21.5, RP11-403I13.10, DQX1, TMEM256P2, IGLV1-47, RP11-157F20.1, IGHV3-11, TRAV18, RP11-322D14.1, POM121L14P, AC141272.1, RP5-892G5.2, RP11-526K21.2, RP11-263C24.3, TAS2R43, POM121L6P, RP11-49K24.5, AC010086.1, RP11-777F6.3, KRT8P3, ZNF705B, RP11-106D4.3,
OR52M1, DUX4L16, RPS27P22, OR1S1, OR4K17, MTCO2P3, OR2X1P, AC009945.4, OR5D14, CTD-2195M18.2, HPR, ZNF29P, HLA-Z, RP11-70K10.2, HMGN2P30, EVX1, RP11-760D2.12, NDUFA5P3, CTD-3233P19.7, SLC25A15P3, NDUFB4P8, AC016694.2, CYMP, RP11-562A8.1, NACAP7,
RP11-775L16.1, RPL31P52, CLK3P2, FMR1NB, RNF138P1, HMGB1P45, GOLGA8IP, CIMIP2C, KRTAP5-4, C6orf58, GTF2IP6, TAS1R3, RP11-361M10.3, AC006946.12, AC008746.5, HOXA4, RP11-280O24.3, CIAPIN1P, ZDHHC20P4, RP11-173E2.1, RP11-430H12.2, RHOQP1, RP11-792A8.3, RP11-883G10.1, RP11-344P13.3,
POU5F1P4, AC019181.3, RP11-723O4.3, DMBT1, FDPSP6, LGALS14, GTF2IP2, CTA-351J1.1, ATP8A2P3, CAPN13, SERPINA2, CHRNG, RP11-23J18.1, PRDM9, C20orf204, FRMD8P1, OFD1P17, OCLM, LRRC14B, AC068134.10, FDPSP3, KRT72, COQ10A, RPL35AP21, DUX4L46,
CPNE5, POM121L7P, IGKV3-15, ALOX12P2, YARS2, ATP2C2, FOXS1, TM4SF18, AC093838.4, RP11-486M3.3, PLSCR2, PPIAP20, RP11-544A12.5, ATG9B, SETP3, WDR87, NFE2L3P1, FAM185BP, TNFRSF13B, PNPLA5, ZNF586, RP11-134K13.2, PKHD1, NSL1, SMARCE1P5,
CT476828.21, CT476828.5, CHST14, POLR1B, GLI1, ZNF658B, HMGB3P20, LONP2, ANKRD34A, RPL21P7, PDC, ZIK1, RP11-364L4.1, IGHV3-48, HM190170.1, IGHV3-23, IGHV4-31, ASLP1, LA16C-17H1.3, RP4-809F4.1, TMEM14EP, RPL3P8, SLC7A6OS, NUDT16L2P, PTPRCAP,
KCTD11, HNRNPA1P22, RPSAP5, OXSM, SFMBT1, FCRL2, EFCAB8, ZNF461, CRACR2B, PCGF6, C10orf71, RPL24P7, MTM1, IGHJ3, KCNJ10, DDX53, USPL1, AC009245.3, ATP5MC2P3, CUZD1, PMS2P9, ANKRD20A11P, RP11-156P1.2, CLRN1, RPS15AP10,
IGHV1OR15-1, RP11-294C11.4, RIMBP2, ZKSCAN3, TMC1, C19orf44, GPHRB, RP11-244E17.1, RBM22P4, IGLJ3, AC139085.2, RP4-612C19.2, WDR89, NAALADL1, CD19, UBE3D, UBA52P8, RP11-124L9.1, MYOT, MPV17L2, UBTFL8, CC2D2B, RP11-678L1.1, IGHJ5, GRAPL,
RPL7AP8, RP11-5P18.1, RP11-435P24.2, RP11-234N17.1, CNEP1R1, RPS18P6, RNF113A, RP11-546B8.5, LRRC56, CTD-2651B20.4, AC012513.4, KRT73, CDC40, RP11-109L13.1, RP11-293I14.2, ZNF571, EVPL, TUBGCP6, PIF1, TRABD, HMGN1P10, ZNF669, RP11-20O24.1, ZNF655, RP1-140J1.4,
FARP2, RAET1K, SLC36A3, NLRC5, RP11-99A14.1, ZKSCAN4, TRMT2B, PAX4, RP11-130L8.3, ZNF296, RP11-564A8.4, VCPIP1, STKLD1, TMEM233, RESF1, ASS1P1, ZNF736, HEMGN, CKLF-CMTM1, POLDIP3, KRT18P63, CDK4P1, AC098614.1, RP11-874G11.1, CTD-2583A14.10,
IGHV3OR16-8, RPS20P4, AC008850.3, MTND2P32, PPIAP29, IGHV3-71, RPL9P2, RP11-681N23.1, RP11-815I9.5, ISOC1, COX6CP14, SLC39A5, SNRPEP5, RPL7P61, MSX2P1, AK3P3, BTBD6P1, RP11-801G16.2, ZNF304, MARK2P9, SYNE3, RP11-812E19.9, RP11-480G7.2, RPL23AP92, MTND1P32,
MTND2P2, RP5-967N21.7, RP11-10L12.2, RP11-81H14.4, ATP6V0E1P3, TRAJ3, SLC6A19, RP1-197J16.1, OR2H4P, TRAJ4, SPDYE14, MTND4LP22, RP11-428G5.4, RP11-511B7.1, IGHV3-57, ACTRT1, AMELX, RP11-111F5.6, MTND4LP14, CTD-2323K18.2, MTND4P9, OMP, RP11-73E17.3, CYP4Z2P, GZMH

Transcription factor: ZNF689 (zinc finger protein 689)
